Disease: isolated Klippel-Feil syndrome
Species: Homo sapiens
Database: GenCC gene-disease validity submissions
Identifier: MONDO:0016520

Genes (3):
- GDF3 (growth differentiation factor 3): supportive (autosomal dominant, Orphanet) PMID:19864492
- GDF6 (growth differentiation factor 6): supportive (autosomal dominant, Orphanet) PMID:18425797
- MEOX1 (mesenchyme homeobox 1): supportive (autosomal dominant, Orphanet) PMID:23290072
